Organism: Homo sapiens
Source: CellMarker 2.0
Tissue: Breast
Condition: normal

Marker genes (2):
- MCAM (melanoma cell adhesion molecule): experiment (PMID 33950524)
- RGS5 (regulator of G protein signaling 5): experiment (PMID 33950524)

Cell type: Pericyte, Breast
Cell Ontology: CL:0000669
Papers: A single-cell RNA expression atlas of normal, preneoplastic and tumorigenic states in the human breast. The EMBO journal 2021 (PMID 33950524)
